H3K9me3_erythroblast_mm9_1
Mus musculus (genes given as human orthologs), Harmonizome dataset ENCODE Histone Modification Site Profiles

Set type: histone modification site profile
Association: gene-histone modification site profile associations by modification of histone near gene in cell line
Measurement: histone DNA-binding by ChIP-seq

Genes (1608):
SRXN1, HES5, TAF7L, PCDHB13, KRTAP1-5, FGF3, PLK5, CASKIN1, TSPAN17, G6PD, NUP62CL, RTL5, OSBPL6, FZD2, PCDHGA3, C20orf96, TMEM270, NBL1, CCDC71, BEST1, PLCD3, VASH2, UNCX, TSC22D3, RASIP1,
DDX4, PNPLA1, TMSB4X, EIF5A2, HTATSF1, CDC40, NLRP2, INSM2, ZSWIM6, SEPTIN14, NDN, SYN1, HOXD1, ZBTB42, SOX21, GSC2, OTX1, PCDHAC1, CDKN1C, ABCB9, TACR3, GADD45B, ZNF768, PDZRN4, TCFL5,
TMEM200B, CASK, NPTXR, PAX6, HEY2, PPP1R36, OR5L2, CRYBG1, IGDCC4, SOWAHA, CHST2, INTS6L, SCARF2, ADAP2, HOXC9, ASCL4, IGFBP7, MAGED1, NPAS1, RASL11A, ANKRD34A, KIF26B, ALKAL2, DDX19B, PUDP,
ACBD4, ERBB3, NKX1-2, SOX4, BOLL, KBTBD13, PCDHB3, HBZ, SERPINA1, KBTBD6, CA7, RABIF, ARTN, KCNE5, WT1, POU3F1, MAGEA6, UBQLN2, ATP2B3, ZFP42, KRTAP21-1, PYCR2, FGF2, BOLA1, BICRA,
PHYHIPL, MCUB, OR1J2, CATSPERZ, H1-7, TRIM56, OR10G7, LRRC39, PCDHB1, TUBA1B, NOG, REG1A, CNTNAP4, SDC3, KCNAB3, ZIM3, CGNL1, KLK12, FOXC1, THOC2, CDKL5, GALNT4, DOCK6, HSPA2, MAPK11,
KRTAP4-3, CYP26A1, PHKA1, KRTAP24-1, GPR6, PLCZ1, ZXDA, ZNF277, ANKRD6, TKTL2, SCNM1, BMAL1, PPP1R3F, EEIG1, PRDM12, SPINT1, TRIM47, VAMP3, FAM47C, CARD10, DZIP1, KCNA7, MIR541, PNLIP, AP1B1,
IGFL3, KRTAP26-1, OR10G4, SSPN, ADNP2, DMRTC2, PTCH2, NKX6-1, IGFBP4, FKBP5, RHOBTB1, KCNQ4, EGR2, ZMYND15, NONO, B4GALT5, NBEAL2, NLGN2, FHL1, DUSP14, LRRC73, SLC16A7, TRIM17, LRG1, FOXE1,
CCR10, HOXD9, USP27X, TMEM221, CACNA1S, OR10Q1, EIF1AX, OR5H6, NR0B1, DDN, MAMLD1, IHH, SOCS1, C1QL1, AZIN2, PRPSAP1, GANAB, PLXNA4, PCDHGA8, NKX2-5, COX8C, TMEM185B, PCDHA1, ZNF580, KCTD17,
KCNQ1OT1, CYP19A1, BCORL1, RNF141, MIR1247, ZFYVE28, TMEM117, ALDH1A2, BCAP31, WNT10B, KRTAP3-2, PIANP, OSMR, SERINC2, RAB11FIP3, CXXC5, CPEB1, OR10S1, A4GALT, CD70, LBX1, ARHGAP27, CSHL1, EMX2OS, LIN7C,
IKZF3, MAML2, SRY, YES1, BICDL1, CYP3A5, GRB10, PCDHB6, KCNK4, LY6G6C, PCDHB4, PCDHGB5, C16orf95, TMEM151A, PRKCE, RAB34, MAB21L2, SLC30A2, TLX3, MYPOP, JDP2, SLC18A3, HES7, PRAF2, KRTAP13-2,
ZNF471, KRTAP19-1, ATXN7L1, ITPRIPL2, SOWAHD, CACNA1G, ADGRA2, CPNE7, ATF3, KRTAP9-9, CA14, C1QTNF4, FZD3, ARVCF, ARHGAP6, PCDHB8, CGAS, MIR1199, CBLN1, SKI, MARVELD1, LOC100506944, ODAD1, SNORD37, OBSCN,
FAM174C, TAF7, PRR23A, CNGB3, USP28, RPL10, CYS1, IRX5, NRXN3, SLC4A8, RABEP2, BARHL2, CRTAP, TOM1L1, ADGRF2P, SLC2A13, MTRF1L, HDAC7, GAS1, GGN, PCDHB11, HECTD2, BEX1, RAC3, RPS4Y2,
RYR3, LYPD4, OR1N1, RPS6KA1, FIGNL2, OR52E8, FGF13, FBLL1, NGRN, CACNB3, PCDHB10, RBMXL2, NKX2-1, FGF11, PLEC, LTBP2, HOXD13, SLC44A5, TBCE, TMEM163, ZNF569, LMTK3, HMGB4, MOS, L1CAM,
CAPZA3, GFRA4, GCAT, AJUBA, CTCFL, ITM2C, TLCD2, SOCS2, KRTAP4-8, TPBGL, PCDHA9, MGAT3, MIR495, MAP7D2, DPEP3, SPIC, ALK, CNN2, OTUD5, ADRA2A, FAM110D, MIR496, NCOA3, OR56A4, CEACAM5,
PCDH1, PLP2, ZNF664, PDGFB, ERRFI1, OR1L6, B4GALNT4, FGF8, APLP1, LHX4, IRF2BP1, PODN, TMTC1, FLNA, ZNF703, GPR158, OR10P1, ADAD1, IGDCC3, SIRT5, SYCP2, EFNB1, OR1B1, IGF2-AS, SUPT3H,
ZIC5, CADM3, SYT2, GP1BB, DOP1B, CKB, DDX17, KRTAP12-1, PKIB, SRRT, STAG2, HPRT1, SMAD6, CDX2, OVOL1, B3GAT1, TUBA3E, TPBG, NODAL, RAP2C, KDELR3, CA4, AADACL4, ZNF799, CADM2,
TOLLIP, HS6ST3, TRAM1L1, USP44, KRTAP19-5, HES2, TRIM7, SCYL1, BRAT1, PHLDB3, PTGER3, AMIGO2, IRF2BPL, LUZP4, GATA6, UROS, RFLNA, TMEM121B, KISS1R, SLCO6A1, KCNMB4, CCER1, CD300LG, OR56A3, SLC25A2,
SOWAHC, CBS, VIM, LHX8, DEFB129, HEATR5A, ITSN1, GSX2, SSR4, CALN1, CDR1, CCL21, FOXJ1, MYCN, NHSL2, PSTPIP2, BCAS1, H19, RNF145, PCDHB18P, OR5V1, KDR, OR3A1, STAG3, TIMM8A,
STPG2, EPB41L1, PCDHGB3, PDZD4, CHRM4, GPR50, FGF9, RRS1, VWA5B2, RAB15, LRP4, CDC50B, UIMC1, SYNDIG1, MANEAL, NEB, EPHB3, KRT23, ARHGEF17, PCDHGB4, OR4M1, EMD, C5orf34, PTGES2, IL17D,
AJM1, ZAR1, IFNAR1, GPM6B, LIN7B, OR5P3, LIPG, FTHL17, MMP23B, RCVRN, KCND1, PCDHB17P, CYP46A1, ST6GAL2, PRR18, TMCC3, CYP11B2, SARM1, ATP8B1, BMP2, MEPCE, OR56A5, ASAP2, GDF7, RTRAF,
PABPN1L, HAS3, DISC1, OR5K4, SLC26A4, MDGA1, CYSTM1, CKAP4, KIF4A, FSCN1, BCLAF3, MIR326, OGFOD3, PRDM14, NTN4, H2BC27P, HIVEP3, CX3CL1, CNTNAP1, NAA10, SALL3, C5orf15, FHOD1, SERPINA6, NNAT,
FGFR3, BARX1, IFT80, DGKA, DEFA3, FRAS1, IMPACT, ATN1, SOX30, JAM3, PDZD11, MIR412, LAS1L, SMAGP, KIF2B, MIR369, TMEM248, FBXO22, FAT3, TEAD4, CAVIN1, SLC30A3, UBE2D4, PPP2R5A, SMIM10L2A,
PCDHB16, CDKN3, NOS1, SLC45A1, SLC5A5, PDE8A, SEC14L1, ADRA1D, SLC10A4, BSPRY, TMEM132D, DDX25, AIRN, CHRD, OR4D6, TEX13B, SERPINA5, CD63, PITX3, SNAI3, DDO, FAM171A2, PCDHA5, VAX2, FES,
OR52B2, LTB4R2, ASCL5, PCDHA10, CCL27, MAB21L1, MAST3, RPP25, RNF157, RADIL, MCAM, CD302, EPHA8, RASL10A, DMTN, NEFH, TMEM256, ONECUT2, ZBTB22, SPOCK2, CYP21A2, N4BP3, GK2, EBF2, SIX2,
BCL3, PEG3, COPS7A, ASCL2, PCDHB19P, SH3KBP1, ZCCHC3, PGRMC1, ISL2, TTC34, SEZ6, KCNV2, PHF8, LYSMD1, AP3M1, KRTAP6-2, CLEC11A, MMP28, OR10H1, TFE3, ZBTB40, RIBC1, FSTL3, RNF135, TTLL13,
WASF1, PPM1N, PHKA2, ARHGEF15, ZSWIM5, MID1IP1, POLA1, HSPA1A, RASD1, NXPH4, HIC1, HTR1F, GCNT4, AMMECR1, KRT33A, PAXBP1, ZNF830, H1-0, ANKRD33, HLA-A, GPC4, CXCL16, OPHN1, ZIC2, USP51,
LDOC1, FAM222A, IFITM10, TRPC3, CSTF2, TAFA5, FGD4, C1QL4, BAIAP2L1, OR2A12, ADGRV1, GKAP1, SERPINA11, SPINK6, SSX2IP, PCDHGA4, EMID1, SIX1, CHIA, CITED1, SCLY, IFI44L, GPRIN1, PIGZ, CRYBG3,
SMC1A, TBR1, TCL1A, FNDC10, CYP27B1, RNF148, PTPRS, FAM163A, OR52N4, NKX2-8, ZIC3, TRNP1, NAP1L5, GCHFR, PIK3C2A, MYRIP, MYF6, NRBP2, DAZL, ESRP2, ABTB2, WFIKKN2, GATA3, UNC13C, R3HDM4,
PCDHGB1, DDX43, KRTAP4-7, ZRSR2, ANKRD36, TUBB2B, EGR1, PCDH7, SAMD4A, NTF4, MRM1, PCBP3, ZNF616, CCDC178, LORICRIN, NECAP2, TASOR, MAGEA8, PCDHGA1, CRABP2, ESX1, SLC8B1, ELOB, CSRP2, REG3G,
ANKRD55, PKP1, KLRG2, SHISA3, PLXND1, GUCY2EP, ACTG1, AP5Z1, SMARCA5, NEUROG2, NRIP3, FBXO46, SIM2, GBX2, DRD4, CELSR3, NRK, LHX1, TEKTIP1, FLJ22184, NEFM, RNF215, DLL1, VANGL1, FOXB1,
NFIC, TEKT5, GCGR, CNTN1, TMPRSS12, HYKK, DHX40, OR7A5, TENM3, CTIF, XK, MIIP, SLC25A5, KBTBD7, OXT, MIR9-1, MIR154, CPLX4, ZNF773, ANO10, GUCY2C, KRTAP4-6, KRTAP6-1, KRT31, SNORA70,
PSMG2, EN1, AKAIN1, RAB31, IRF5, TMEM88, LHX9, CLDN17, TMC2, ZNF442, ADAM19, KRT32, TNFSF10, NAGLU, EVA1B, NPR1, OR6B1, FOXL2, ARL9, PYY, PCDHA12, EBF3, RBM10, PHF6, DGKE,
SH3BP5, USP29, CLCN4, SOD2, MAP6, OR1A1, MAFA, KCNC1, CLDN6, TMEM132C, OR2D3, MIXL1, KRTAP16-1, OGT, PPP4R4, NDUFB11, TESC, FAM131A, SLC29A4, TTC14, INCENP, HDAC6, MACF1, B4GALNT3, ASIC1,
LRRC10B, EGR3, MIR410, NLRX1, POM121L2, TMEM243, MAP3K15, MIR409, JADE1, ATE1, IZUMO2, TFAP2C, OR52J3, CYP1B1, KCNK12, COL6A5, GDF11, PTCHD3, RBPMS2, RHBDF1, SMAD7, DCAF12L1, INA, ELAVL3, RTBDN,
PRR30, HMX1, OR2T1, MEG3, MROH5, ALX3, CLCF1, ARSJ, MFAP3L, EPHA7, SLC6A4, PAQR9, GPX1, TENM2, SLC7A8, PCDHAC2, ARHGAP29, SYCP1, OR13C8, PLEKHG3, AR, OCLN, CHCHD2, EFEMP2, GJD3,
YBX2, PDE4A, IGF2R, RTN4RL2, ALG13, KREMEN2, FRZB, UCN, PCDHGA5, ABCG2, MTCL2, FOXI3, GIPC3, NAB2, FGF19, EPN2, BEAN1, PCDHGA12, ZCWPW1, PTPDC1, MATCAP1, TAB3, OR56B1, PCDHB2, ITGA3,
RPH3AL, GPAT3, OR9K2, CES5A, LRRC26, MAGEA2, KCNC3, TRIM67, PCDH15, CEP164, TAPBP, THPO, FOXD3, MAPK13, DLGAP3, HCCS, RASSF5, SLC35A2, GLIS1, PATE3, PODXL2, RBBP7, SLC25A19, RGS9BP, ELF2,
CADM1, NHS, PSMD14, RRN3, DPYSL5, ZNF503, TBKBP1, CDV3, NAGS, GRAMD4, TPM2, RNF26, OTUD6A, DEFB4A, PCDHB7, ASIC4, CNTN6, RAB33A, TRIM52, SIM1, HUWE1, CD14, LBX2, FNBP4, CREG2,
OR5D16, MN1, HENMT1, SOHLH2, SNURF, PLEKHG4, LONRF3, CDC42EP1, MMP11, NWD2, TMEM150A, SPOP, WNT3A, ADHFE1, CTSF, KRTAP1-3, CNN1, CNKSR2, SYCE3, GPC3, NLRP5, MPIG6B, NSD1, XKR6, USP26,
KCNF1, LCE3D, SSTR1, PLAAT1, APLN, RUNDC3A, PNMA8B, CLSTN1, TXLNG, PCDHGA10, SATL1, FOSL1, CYBRD1, CIART, SIX4, FMR1NB, MAFB, TMEM151B, HOXA9, GK5, SLC26A10P, ARHGAP26, PHYHIP, BCR, HNRNPA1L2,
DUSP5, F11, FCN1, HLF, VSX2, IL11, PCED1B, ASPNAT, TRIM2, SHROOM2, ADAM28, RPL39L, LOX, RLIM, STMN3, HSPA1L, HDGFL1, PXDC1, ZNF280C, ABHD15, NXF2, PHLDA2, STAC, GPR4, SLC24A3,
RPF2, DTD2, NUDT10, NCMAP, CILP2, LURAP1, GPR25, OVOL2, CSTA, GRIN3B, OLFM4, GPR137C, ZCCHC14, SLC35E4, OR52L1, PLPPR5, DLGAP2, ZNRF4, POU4F3, COL8A2, MARCHF9, NOTUM, MFAP1, PTCHD1, RGMB,
TRIML2, DUOX2, TUBB4B, DUOXA2, RBM20, PCDHGC3, KCNG1, IL6R, VMA21, C2orf72, ESAM, GUCA1B, SHC4, GIPC2, LY6K, KRTAP4-9, KRT39, CDC14B, NAA38, RPL36A, SMS, ANKRD9, TULP2, CARD14, MAPK8IP1,
OR1N2, APOO, BMPR1B, MKRN2, DUSP4, SMC4, EFNB2, FGD1, GFI1, NFE2L3, PCDH19, DNAAF6, PCBP2, CCNO, EEF2, METTL2A, PLAGL1, DLL4, HCFC1, SUMO3, OR10J3, PCDHB14, SP9, REG3A, TNFRSF25,
NR6A1, HS3ST3B1, TCP11, OR2Z1, EPB41L4B, MKX, KLKB1, DNAH8, TRANK1, DOCK4, FZD9, OPLAH, SYCP3, TESMIN, CYGB, KPLCE, ESRP1, EVA1C, CDC23, CCDC57, YIPF6, CBR3, ADRA2C, NUDT11, PABPC1,
ANK1, CD40, CEP76, NALF2, PEG10, RND1, ZXDB, RILPL1, SCG3, ACTL6B, LANCL3, MKRN3, AVPR1A, MSL3, PUS3, OR1D2, CYP2G1P, DMP1, RASEF, PTMS, CDK5R2, MEX3B, HS3ST6, TSKU, TDRD1,
SRGAP1, NPHP3, KCTD12, NPTX1, SEMA7A, PTGDR2, RELN, DMC1, ACMSD, PPARG, PARP16, FOXD2, CACNA1B, SPACA1, ABHD8, PIK3IP1, GLS2, MAGEA5P, MAEL, RHBDL3, FSHR, PCDHA6, ERAS, SOX7, TIMM10,
CCND2, ZNF764, ARX, SHISA8, WBP2NL, FAM131B, GLB1L3, EPOP, PDK3, HMX3, NKX2-3, SPAG11B, FOXO6, GML, MIR708, RPL10L, DUSP8, WDR76, CLDN18, GAD2, CABP7, CHD3, ANKRD63, FOXB2, HSF4,
PCDHA7, HAPLN2, STAC2, TBX2, SOX6, PIWIL1, PRKX, OR10J5, CAPN10, NKX3-1, MYO10, TAP2, MYO5A, SLC25A31, LFNG, NUAK2, DBX1, RBPMS, MORC4, MCAT, EFCAB6, ANO5, WNT1, RPL14, EGR4,
HS6ST2, MAST1, TBX4, FAM120C, IL36A, SLC16A2, MIR433, HEY1, POU3F3, NKX2-4, FBXL16, PAX9, KCNC2, PDE1A, RPS4X, XIST, BTNL2, MEOX2, BIK, FOXO4, GPC2, MIGA2, RBM3, FOXD4, C2CD4D,
TFAP2E, ASB18, KLRB1, ELFN1, FOS, MACC1, EFCC1, MOB1A, TP73, COMP, TXNDC16, ZC3H3, LGSN, UBE2Q2, ADGRF4, BLVRB, SPSB1, ACTA1, EEF1AKMT3, FGF18, CNIH3, ADRB1, TEX11, PTPN21, MCTS2,
TMEM174, SRMS, NCOA4, RBM46, BICC1, C11orf16, PGBD5, TTC9B, PROP1, MAGEB17, MIR431, OSR2, SLC16A11, B3GALT1, MEIOC, CHST7, CCDC112, B4GALNT2, RARG, TPM1, RNF220, NEUROD2, PCDHGB6, MICU2, ATP9A,
DLX1, RAD21L1, DAPK3, LOC389895, TDRD5, CDK14, OR10A2, ADAMTS18, NALF1, DPF1, FRMD5, ZNF280D, MMP17, RARA, NCOA1, HSPA1B, TNRC18, ATRX, PARP12, RAMP2, CLMB, BCOR, PLXNB2, LTK, MIR598,
ADRA2B, KCNB1, PDHA2, SPEM2, KLHL34, OR3A3, DGKK, MECP2, GATA4, SLC9A5, ZBTB33, PCDHB12, KLF14, KRTAP19-4, DSP, AMDHD2, FAM135B, KIAA0513, H2BW2, SRRM4, SP7, FNDC5, SPATA22, FABP3, ICAM1,
SNX22, HAND1, KCNK13, DLG3, KCNH3, CCDC92, DLG5, ING4, PRRT1, MAP10, SHE, OR52N1, POM121L12, KLHDC8B, PDCD7, CRMP1, CLDN16, CHIC1, PLXNC1, MYF5, TEKT2, POU6F1, NPTX2, GALNT6, FTSJ1,
SGCE, HHEX, SBF2, IGF2, OR52E4, CTAG2, OR7C2, FMNL3, STK26, LOC101928761, GPR176, KDM3B, PCDHGA11, ZBTB10, FGF4, EXOC7, MAGEB4, OR6C2, PCDHGA9, H2AC1, DMRT2, RBP3, TACO1, BEX4, PIM2,
SPMIP4, PHLDA1, KCNG3, RGL3, DOC2A, EFNA1, ACTBL2, PRPH, FOXD1, PCSK4, ABCB7, PNCK, PLEKHH3, DLK2, TRHDE, OR51B4, MIF, DLX4, ZFX, PNLIPRP2, JUN, SERPINA3, F8A1, NFIL3, EBF4,
MICAL3, BEX2, NT5C2, SLC38A4, WASF3, OSBPL10, FOXRED2, LINGO3, GK, CD59, POU3F4, HMGB3, AURKC, CLDN5, OTUD1, OR11G2, ABCD1, ACSL4, COL19A1, EBP, SHISA7, SHOX2, DCAF12L2, TBL1X, RPS6KA3,
ZNF518A, EDA, OR2A5, NEXMIF, HES1, USP9X, SEPTIN10, SOX3, LDLRAD4, NRTN, HEATR6, PPIA, PCDHA8, OR10W1, ADPRS, SOX11, MAL2, REEP6, PLLP, RTN4RL1, GIPR, TMEM164, KCNB2, TMEM79, IRS4,
TNXB, RAB9A, SSX9P, CDR2L, PRSS12, SLC6A8, SEMA4C, TRIM62, FAM43A, PCDH8, PTPRU, BCCIP, BARHL1, PLCE1, EFS, PACSIN1, EMX2, ZRSR2P1, PRPS1, NDUFA1, RUNX2, TAF9B, KRTAP12-2, PCDHGA7, CAMK2N2,
FAM184A, PLEKHD1, PLD5, ID3, DIO3, IFNLR1, DTX4, TUBB6, CACNA1A, PCGF2, HSF5, CLDN7, MIR127, COCH, CCDC7, SYT7, COL9A1, TAS2R1, PHLDB1, ATP11C, FOXC2, BRDT, DDX24, HSD17B1, DNAJB3P,
ZNF180, ADK, HLX, OLIG2, NACC2, TLX2, GM2A, SYAP1, LHX6, GRM1, CACNG1, CCT6B, MEI1, SPTBN4, ZRANB2, KLF2, SH3PXD2A, SKIDA1, DIO3OS, GALR3, SULT2A1, DUSP9, IDH3G, PCDHB5, AARS1,
UTF1, TMEM119, EDC3, C14orf93, VGF, NDUFA6, NAA11, FRMD3, MYO5B, MBNL3, SELENON, KCNK18, HCN2, HMX2, FGF16, IFI16, BRSK2, CORO2A, AP1S2, FOXL3-OT1, CLDN8, MIR377, ABCC12, NUCB1, H2BC1,
LHX2, GPAT2, MAN1C1, BCL2L11, B4GALNT1, HSBP1, KIF3A, FTMT, SYNGR3, HDDC3, RBM15, CELSR2, FMR1, BGLAP, HTR2C, PITPNM1, TRIM44, LTBP3, PROB1, SLC35D3, SIDT1, RUNX1T1, PRPS2, CYB5R1, ZCCHC18,
ZNF711, CLDN3, MIR876, KRTAP22-2, CLIC6, RUSC1, SHROOM1, GSPT2
